bladder
Homo sapiens, miEAA, TissueAtlas mature

microRNAs (875):
hsa-miR-188-5p, hsa-miR-296-5p, hsa-miR-3194-5p, hsa-miR-135b-5p, hsa-miR-20b-5p, hsa-miR-4689, hsa-miR-4728-5p, hsa-miR-4257, hsa-miR-595, hsa-miR-335-3p, hsa-miR-5584-5p, hsa-miR-16-2-3p, hsa-miR-4530, hsa-miR-874-3p, hsa-miR-670-5p, hsa-miR-5571-5p, hsa-miR-29c-3p, hsa-miR-3677-3p, hsa-miR-4494, hsa-miR-10b-5p, hsa-miR-574-3p, hsa-miR-920, hsa-miR-550a-5p, hsa-miR-6084, hsa-miR-378e,
hsa-miR-4793-5p, hsa-miR-3663-3p, hsa-miR-221-3p, hsa-miR-4697-3p, hsa-miR-5191, hsa-miR-3937, hsa-miR-505-3p, hsa-miR-498-5p, hsa-miR-3177-3p, hsa-miR-151a-3p, hsa-miR-4315, hsa-miR-219a-5p, hsa-miR-340-5p, hsa-miR-2467-3p, hsa-miR-135a-5p, hsa-miR-3922-5p, hsa-miR-3907, hsa-miR-1275, hsa-miR-338-3p, hsa-miR-424-5p, hsa-miR-125a-3p, hsa-miR-1233-5p, hsa-miR-4324, hsa-miR-365b-5p, hsa-miR-6129,
hsa-miR-4313, hsa-miR-3190-3p, hsa-miR-10a-5p, hsa-miR-4470, hsa-miR-3917, hsa-miR-1180-3p, hsa-miR-1229-3p, hsa-miR-6075, hsa-miR-526b-3p, hsa-miR-183-3p, hsa-miR-4282, hsa-miR-483-3p, hsa-miR-1915-5p, hsa-miR-6068, hsa-miR-4422, hsa-miR-4749-3p, hsa-miR-518a-5p, hsa-miR-140-5p, hsa-miR-1-3p, hsa-miR-7-5p, hsa-miR-3197, hsa-miR-424-3p, hsa-miR-5001-5p, hsa-miR-4436b-3p, hsa-miR-4665-5p,
hsa-miR-4775, hsa-miR-877-5p, hsa-miR-4534, hsa-miR-1260a, hsa-miR-98-5p, hsa-miR-4788, hsa-miR-548f-3p, hsa-miR-34a-5p, hsa-miR-150-3p, hsa-miR-143-5p, hsa-miR-193b-5p, hsa-miR-3188, hsa-miR-4701-3p, hsa-miR-4667-5p, hsa-miR-338-5p, hsa-miR-3911, hsa-miR-365a-3p, hsa-miR-34b-5p, hsa-miR-627-5p, hsa-miR-500b-5p, hsa-miR-4284, hsa-miR-324-5p, hsa-miR-422a, hsa-miR-3680-3p, hsa-miR-4674,
hsa-miR-199b-5p, hsa-miR-17-5p, hsa-miR-210-3p, hsa-miR-378f, hsa-miR-4728-3p, hsa-miR-520d-3p, hsa-miR-4488, hsa-miR-2278, hsa-miR-3185, hsa-miR-376b-5p, hsa-miR-3190-5p, hsa-miR-601, hsa-miR-548m, hsa-miR-378a-5p, hsa-miR-3925-5p, hsa-miR-362-3p, hsa-miR-556-3p, hsa-miR-4298, hsa-let-7c-5p, hsa-miR-575, hsa-miR-4434, hsa-miR-3622a-5p, hsa-miR-520b-3p, hsa-miR-190a-5p, hsa-miR-1539,
hsa-miR-4796-5p, hsa-miR-513a-5p, hsa-miR-194-5p, hsa-miR-324-3p, hsa-miR-373-5p, hsa-miR-4707-5p, hsa-miR-630, hsa-miR-1249-3p, hsa-miR-1268a, hsa-miR-4745-5p, hsa-miR-29b-1-5p, hsa-miR-1470, hsa-miR-15a-5p, hsa-miR-30e-5p, hsa-miR-1228-5p, hsa-miR-4664-3p, hsa-miR-214-5p, hsa-miR-6511b-3p, hsa-miR-516a-5p, hsa-miR-150-5p, hsa-miR-4758-3p, hsa-miR-4755-3p, hsa-miR-222-3p, hsa-miR-195-3p, hsa-miR-4773,
hsa-miR-139-3p, hsa-miR-4652-3p, hsa-miR-6069, hsa-miR-103a-3p, hsa-miR-320d, hsa-miR-4531, hsa-let-7a-5p, hsa-miR-4716-3p, hsa-miR-4758-5p, hsa-miR-27a-3p, hsa-miR-4633-5p, hsa-miR-532-5p, hsa-miR-5088-5p, hsa-miR-378j, hsa-miR-760, hsa-miR-6126, hsa-miR-1260b, hsa-miR-526b-5p, hsa-miR-766-3p, hsa-miR-3960, hsa-miR-631, hsa-miR-330-3p, hsa-miR-200a-5p, hsa-miR-517-5p, hsa-let-7f-2-3p,
hsa-miR-134-5p, hsa-miR-30b-5p, hsa-miR-654-3p, hsa-miR-548a-5p, hsa-miR-23a-3p, hsa-miR-3176, hsa-miR-616-3p, hsa-miR-610, hsa-miR-6500-5p, hsa-miR-4492, hsa-miR-1227-5p, hsa-miR-371b-5p, hsa-miR-3131, hsa-miR-26a-5p, hsa-miR-205-5p, hsa-miR-4746-5p, hsa-miR-3173-5p, hsa-miR-548c-3p, hsa-miR-3137, hsa-miR-4450, hsa-miR-550a-3-5p, hsa-miR-576-5p, hsa-miR-4647, hsa-miR-101-3p, hsa-miR-5190,
hsa-miR-4688, hsa-miR-3195, hsa-miR-1471, hsa-miR-148b-3p, hsa-miR-181c-5p, hsa-miR-30a-5p, hsa-miR-548ae-3p, hsa-miR-6085, hsa-miR-4499, hsa-miR-1909-5p, hsa-miR-4787-3p, hsa-miR-17-3p, hsa-miR-186-3p, hsa-miR-583, hsa-miR-769-5p, hsa-miR-1287-5p, hsa-miR-6133, hsa-miR-98-3p, hsa-miR-1323, hsa-miR-3180, hsa-miR-6125, hsa-miR-152-3p, hsa-miR-6508-5p, hsa-miR-3135a, hsa-miR-149-3p,
hsa-miR-122b-3p, hsa-miR-328-3p, hsa-miR-24-1-5p, hsa-miR-1229-5p, hsa-miR-3189-5p, hsa-miR-551b-3p, hsa-miR-320b, hsa-miR-4793-3p, hsa-miR-193a-5p, hsa-miR-4466, hsa-miR-126-5p, hsa-miR-4261, hsa-miR-513b-5p, hsa-miR-3180-3p, hsa-miR-30a-3p, hsa-miR-376a-3p, hsa-miR-4522, hsa-miR-659-3p, hsa-miR-5703, hsa-miR-432-5p, hsa-miR-4300, hsa-miR-557, hsa-miR-4787-5p, hsa-miR-1288-3p, hsa-miR-3127-5p,
hsa-miR-520a-3p, hsa-miR-6515-5p, hsa-miR-1228-3p, hsa-miR-101-5p, hsa-miR-4436a, hsa-miR-4763-3p, hsa-miR-937-5p, hsa-miR-4778-5p, hsa-miR-4502, hsa-miR-1237-3p, hsa-miR-4314, hsa-miR-4312, hsa-miR-1915-3p, hsa-miR-374c-5p, hsa-let-7g-5p, hsa-miR-6130, hsa-miR-195-5p, hsa-miR-3692-5p, hsa-miR-769-3p, hsa-miR-758-5p, hsa-miR-6076, hsa-miR-23b-3p, hsa-miR-1181, hsa-miR-4731-3p, hsa-miR-648,
hsa-miR-492, hsa-miR-3934-5p, hsa-miR-513a-3p, hsa-miR-484, hsa-miR-664b-5p, hsa-miR-4290, hsa-miR-379-5p, hsa-miR-29b-3p, hsa-miR-18b-3p, hsa-miR-617, hsa-miR-365a-5p, hsa-miR-4666b, hsa-miR-3065-5p, hsa-miR-1208, hsa-miR-1299, hsa-miR-493-3p, hsa-miR-1227-3p, hsa-miR-6718-5p, hsa-miR-1469, hsa-miR-19a-3p, hsa-miR-6515-3p, hsa-miR-512-3p, hsa-miR-4462, hsa-miR-1236-5p, hsa-miR-100-5p,
hsa-miR-614, hsa-miR-376c-3p, hsa-miR-3156-5p, hsa-miR-4656, hsa-let-7e-5p, hsa-miR-22-5p, hsa-miR-4741, hsa-miR-186-5p, hsa-miR-548aj-5p, hsa-miR-135a-3p, hsa-miR-4653-3p, hsa-miR-3155b, hsa-miR-1307-5p, hsa-miR-5696, hsa-miR-892b, hsa-miR-129-2-3p, hsa-miR-6500-3p, hsa-miR-345-3p, hsa-miR-519e-5p, hsa-let-7b-5p, hsa-miR-23c, hsa-miR-5010-5p, hsa-miR-4717-3p, hsa-miR-3138, hsa-miR-4753-5p,
hsa-miR-181d-5p, hsa-miR-16-5p, hsa-miR-4485-3p, hsa-miR-939-5p, hsa-miR-718, hsa-miR-4769-5p, hsa-miR-499a-5p, hsa-miR-4327, hsa-miR-185-5p, hsa-miR-1247-3p, hsa-miR-204-5p, hsa-miR-191-3p, hsa-miR-5739, hsa-miR-4698, hsa-miR-640, hsa-miR-542-5p, hsa-miR-3161, hsa-miR-331-3p, hsa-miR-370-3p, hsa-miR-494-3p, hsa-miR-548az-5p, hsa-miR-15b-5p, hsa-miR-320a-3p, hsa-miR-514b-5p, hsa-miR-4785,
hsa-miR-1270, hsa-miR-26a-2-3p, hsa-miR-5684, hsa-miR-4697-5p, hsa-miR-132-5p, hsa-miR-4317, hsa-miR-3605-5p, hsa-miR-141-3p, hsa-miR-574-5p, hsa-miR-4707-3p, hsa-miR-4649-3p, hsa-miR-1268b, hsa-miR-106b-5p, hsa-miR-4740-5p, hsa-miR-4513, hsa-miR-99b-3p, hsa-miR-3617-5p, hsa-miR-6507-5p, hsa-miR-29a-5p, hsa-miR-214-3p, hsa-miR-4644, hsa-miR-4497, hsa-miR-4636, hsa-miR-6510-5p, hsa-miR-3679-5p,
hsa-miR-4463, hsa-miR-4507, hsa-miR-765, hsa-miR-339-3p, hsa-miR-664b-3p, hsa-miR-3125, hsa-miR-2116-3p, hsa-miR-4535, hsa-miR-5003-3p, hsa-miR-1303, hsa-miR-450a-5p, hsa-miR-525-3p, hsa-miR-6724-5p, hsa-miR-423-5p, hsa-miR-582-5p, hsa-miR-25-3p, hsa-miR-5195-3p, hsa-miR-1282, hsa-miR-107, hsa-miR-5708, hsa-miR-5090, hsa-miR-3938, hsa-miR-4768-3p, hsa-miR-1307-3p, hsa-miR-93-5p,
hsa-miR-4715-5p, hsa-miR-6131, hsa-miR-5100, hsa-miR-4725-3p, hsa-miR-154-5p, hsa-miR-5195-5p, hsa-miR-625-3p, hsa-miR-4443, hsa-miR-142-3p, hsa-miR-3689a-5p, hsa-miR-22-3p, hsa-miR-634, hsa-let-7d-5p, hsa-miR-497-5p, hsa-miR-3654, hsa-miR-5581-5p, hsa-miR-23b-5p, hsa-miR-518c-5p, hsa-miR-500a-3p, hsa-miR-4280, hsa-miR-3141, hsa-miR-4496, hsa-miR-3617-3p, hsa-miR-1972, hsa-miR-548q,
hsa-miR-501-5p, hsa-miR-4472, hsa-miR-629-3p, hsa-miR-140-3p, hsa-miR-632, hsa-miR-3121-5p, hsa-miR-4484, hsa-miR-4756-3p, hsa-miR-4725-5p, hsa-miR-3187-3p, hsa-miR-4734, hsa-miR-1273c, hsa-miR-671-5p, hsa-miR-4307, hsa-miR-542-3p, hsa-miR-4668-3p, hsa-miR-452-5p, hsa-miR-623, hsa-miR-5580-3p, hsa-miR-1226-5p, hsa-miR-3174, hsa-miR-6074, hsa-miR-26b-5p, hsa-miR-4433a-5p, hsa-miR-3976,
hsa-miR-130a-3p, hsa-miR-30b-3p, hsa-miR-4303, hsa-miR-337-3p, hsa-miR-4281, hsa-miR-200b-5p, hsa-miR-520c-3p, hsa-miR-4800-5p, hsa-miR-500a-5p, hsa-miR-149-5p, hsa-miR-665, hsa-miR-6511a-5p, hsa-miR-518d-3p, hsa-miR-3120-3p, hsa-miR-423-3p, hsa-miR-371a-5p, hsa-miR-3646, hsa-miR-4486, hsa-miR-4655-3p, hsa-miR-762, hsa-miR-518e-5p, hsa-miR-4514, hsa-miR-6086, hsa-miR-4657, hsa-miR-196b-5p,
hsa-miR-3944-5p, hsa-miR-211-5p, hsa-miR-6090, hsa-miR-218-5p, hsa-miR-520f-3p, hsa-let-7b-3p, hsa-miR-711, hsa-miR-4668-5p, hsa-miR-21-3p, hsa-miR-6509-5p, hsa-miR-4726-5p, hsa-miR-3186-3p, hsa-miR-133a-3p, hsa-miR-519e-3p, hsa-miR-342-5p, hsa-miR-126-3p, hsa-miR-4455, hsa-miR-3610, hsa-miR-708-5p, hsa-miR-3926, hsa-miR-3940-5p, hsa-miR-1202, hsa-miR-5189-5p, hsa-miR-548x-3p, hsa-miR-505-5p,
hsa-miR-1234-3p, hsa-miR-3915, hsa-miR-4776-5p, hsa-miR-4476, hsa-miR-4669, hsa-miR-642a-3p, hsa-miR-4672, hsa-miR-3923, hsa-miR-143-3p, hsa-miR-181a-5p, hsa-miR-1182, hsa-miR-4769-3p, hsa-miR-133b, hsa-miR-5196-5p, hsa-miR-125b-1-3p, hsa-miR-345-5p, hsa-miR-99a-5p, hsa-miR-6512-5p, hsa-miR-1825, hsa-miR-204-3p, hsa-miR-885-5p, hsa-miR-490-5p, hsa-miR-4447, hsa-miR-3162-3p, hsa-miR-1238-5p,
hsa-miR-3124-5p, hsa-miR-4294, hsa-miR-6132, hsa-miR-4304, hsa-miR-548aj-3p, hsa-miR-1247-5p, hsa-miR-4442, hsa-miR-6124, hsa-miR-3945, hsa-miR-6507-3p, hsa-miR-4721, hsa-miR-519d-3p, hsa-miR-425-5p, hsa-miR-28-5p, hsa-miR-155-5p, hsa-miR-5187-5p, hsa-miR-4687-3p, hsa-miR-6134, hsa-miR-3181, hsa-miR-4682, hsa-miR-936, hsa-miR-1321, hsa-miR-4446-3p, hsa-miR-1267, hsa-miR-4690-5p,
hsa-miR-654-5p, hsa-miR-302a-3p, hsa-miR-4737, hsa-miR-376a-5p, hsa-miR-4655-5p, hsa-miR-151a-5p, hsa-miR-5787, hsa-miR-1224-5p, hsa-miR-4478, hsa-miR-550b-2-5p, hsa-miR-3180-5p, hsa-miR-381-3p, hsa-miR-4716-5p, hsa-miR-1295b-3p, hsa-miR-6088, hsa-miR-5685, hsa-miR-502-5p, hsa-miR-130b-3p, hsa-miR-144-3p, hsa-miR-378b, hsa-miR-4310, hsa-miR-548y, hsa-miR-2276-3p, hsa-miR-3648, hsa-miR-4640-3p,
hsa-miR-30d-5p, hsa-miR-622, hsa-miR-6073, hsa-miR-548ap-5p, hsa-miR-4482-3p, hsa-miR-92b-3p, hsa-miR-3682-3p, hsa-miR-4251, hsa-miR-4701-5p, hsa-miR-6717-5p, hsa-miR-598-3p, hsa-miR-513c-5p, hsa-miR-4274, hsa-miR-223-3p, hsa-miR-212-3p, hsa-miR-1281, hsa-miR-301a-3p, hsa-miR-3713, hsa-miR-548n, hsa-miR-33a-5p, hsa-miR-4654, hsa-miR-19b-3p, hsa-miR-548g-3p, hsa-miR-148a-3p, hsa-miR-128-3p,
hsa-miR-28-3p, hsa-miR-125b-5p, hsa-miR-4632-5p, hsa-miR-486-5p, hsa-miR-933, hsa-miR-5585-3p, hsa-miR-4433a-3p, hsa-miR-3149, hsa-miR-197-3p, hsa-miR-127-3p, hsa-miR-129-5p, hsa-miR-1304-3p, hsa-miR-92a-3p, hsa-miR-4676-5p, hsa-miR-136-5p, hsa-miR-27b-5p, hsa-miR-4322, hsa-miR-3202, hsa-miR-1255b-5p, hsa-miR-4269, hsa-miR-187-5p, hsa-let-7f-5p, hsa-miR-3163, hsa-miR-602, hsa-miR-3659,
hsa-miR-4468, hsa-miR-129-1-3p, hsa-miR-516b-5p, hsa-miR-3934-3p, hsa-miR-4511, hsa-miR-33b-3p, hsa-miR-5093, hsa-miR-197-5p, hsa-miR-132-3p, hsa-miR-5587-5p, hsa-miR-501-3p, hsa-miR-664a-3p, hsa-miR-23a-5p, hsa-miR-4764-5p, hsa-miR-4767, hsa-miR-652-5p, hsa-miR-6083, hsa-miR-4299, hsa-miR-377-3p, hsa-miR-4515, hsa-miR-145-5p, hsa-miR-2392, hsa-miR-6722-3p, hsa-miR-4460, hsa-miR-4458,
hsa-miR-4750-5p, hsa-miR-1237-5p, hsa-miR-4638-5p, hsa-miR-30c-1-3p, hsa-miR-4634, hsa-miR-3665, hsa-miR-3184-3p, hsa-miR-3620-5p, hsa-miR-3130-3p, hsa-miR-151b, hsa-miR-4660, hsa-miR-4505, hsa-miR-4516, hsa-miR-4749-5p, hsa-miR-198, hsa-miR-4253, hsa-miR-3620-3p, hsa-miR-3154, hsa-miR-4286, hsa-miR-5008-5p, hsa-miR-4746-3p, hsa-miR-6089, hsa-miR-4538, hsa-miR-1225-5p, hsa-miR-320c,
hsa-miR-1306-3p, hsa-miR-3622b-5p, hsa-miR-3935, hsa-miR-3121-3p, hsa-miR-4667-3p, hsa-miR-192-5p, hsa-miR-3689f, hsa-miR-6716-5p, hsa-miR-4743-5p, hsa-miR-4648, hsa-miR-374a-5p, hsa-miR-940, hsa-miR-4436b-5p, hsa-miR-5194, hsa-miR-27b-3p, hsa-miR-146a-5p, hsa-miR-4784, hsa-miR-125a-5p, hsa-miR-490-3p, hsa-miR-3660, hsa-miR-2277-3p, hsa-miR-545-3p, hsa-miR-4714-5p, hsa-miR-4267, hsa-miR-4328,
hsa-miR-30c-5p, hsa-miR-1183, hsa-miR-766-5p, hsa-miR-1973, hsa-miR-4428, hsa-miR-4713-3p, hsa-let-7d-3p, hsa-miR-4753-3p, hsa-miR-4539, hsa-miR-181c-3p, hsa-miR-561-5p, hsa-miR-660-5p, hsa-miR-4738-3p, hsa-miR-4786-3p, hsa-miR-32-3p, hsa-miR-3667-5p, hsa-miR-4685-5p, hsa-miR-3173-3p, hsa-miR-548aq-5p, hsa-miR-3158-5p, hsa-miR-934, hsa-miR-584-5p, hsa-miR-378a-3p, hsa-miR-378g, hsa-miR-1285-3p,
hsa-miR-3150b-5p, hsa-miR-3196, hsa-miR-451a, hsa-miR-202-3p, hsa-miR-4506, hsa-miR-525-5p, hsa-miR-5010-3p, hsa-miR-6127, hsa-miR-1185-2-3p, hsa-miR-4421, hsa-miR-515-3p, hsa-miR-449b-3p, hsa-miR-1285-5p, hsa-miR-30c-2-3p, hsa-miR-4291, hsa-miR-520g-3p, hsa-miR-3132, hsa-miR-4270, hsa-miR-642b-3p, hsa-miR-361-5p, hsa-miR-2861, hsa-miR-10b-3p, hsa-miR-4770, hsa-miR-6165, hsa-miR-1250-5p,
hsa-miR-425-3p, hsa-miR-4727-3p, hsa-miR-4451, hsa-miR-3621, hsa-miR-99b-5p, hsa-miR-1207-5p, hsa-miR-3613-5p, hsa-miR-4700-3p, hsa-miR-582-3p, hsa-miR-4296, hsa-miR-361-3p, hsa-miR-4429, hsa-miR-20a-5p, hsa-miR-3675-3p, hsa-miR-4646-5p, hsa-miR-1246, hsa-miR-3606-3p, hsa-miR-4665-3p, hsa-miR-1305, hsa-miR-5700, hsa-miR-378c, hsa-miR-26b-3p, hsa-miR-590-5p, hsa-miR-4739, hsa-let-7f-1-3p,
hsa-miR-4430, hsa-miR-483-5p, hsa-miR-4311, hsa-miR-320e, hsa-miR-2114-3p, hsa-miR-1238-3p, hsa-miR-29c-5p, hsa-miR-4651, hsa-miR-3614-5p, hsa-miR-502-3p, hsa-miR-181b-5p, hsa-miR-4489, hsa-miR-4710, hsa-miR-6081, hsa-miR-199a-5p, hsa-miR-142-5p, hsa-miR-887-3p, hsa-miR-3193, hsa-miR-548d-5p, hsa-miR-4465, hsa-miR-548ai, hsa-miR-4271, hsa-miR-363-3p, hsa-miR-362-5p, hsa-miR-548am-5p,
hsa-miR-3198, hsa-miR-211-3p, hsa-miR-145-3p, hsa-miR-342-3p, hsa-miR-4732-5p, hsa-miR-184, hsa-miR-4441, hsa-miR-3652, hsa-miR-4673, hsa-miR-939-3p, hsa-miR-613, hsa-miR-4700-5p, hsa-miR-638, hsa-miR-3189-3p, hsa-miR-1914-3p, hsa-miR-2117, hsa-miR-454-5p, hsa-miR-5008-3p, hsa-miR-30d-3p, hsa-miR-548ap-3p, hsa-miR-4642, hsa-miR-3187-5p, hsa-miR-1587, hsa-miR-520e-3p, hsa-miR-3147,
hsa-miR-491-3p, hsa-miR-29a-3p, hsa-miR-3679-3p, hsa-miR-4260, hsa-miR-6071, hsa-miR-125b-2-3p, hsa-miR-199a-3p, hsa-miR-3162-5p, hsa-miR-378i, hsa-miR-4323, hsa-miR-206, hsa-miR-4481, hsa-miR-5006-5p, hsa-miR-193a-3p, hsa-miR-4508, hsa-miR-3135b, hsa-miR-1276, hsa-miR-5572, hsa-let-7i-5p, hsa-miR-663a, hsa-miR-24-3p, hsa-miR-21-5p, hsa-miR-4306, hsa-miR-4748, hsa-miR-374b-5p,
hsa-miR-1185-1-3p, hsa-miR-4640-5p, hsa-miR-572, hsa-miR-6511b-5p, hsa-miR-508-5p, hsa-miR-196a-5p, hsa-miR-4259, hsa-miR-4487, hsa-miR-605-5p, hsa-miR-564, hsa-miR-563, hsa-miR-139-5p, hsa-miR-636, hsa-miR-378d, hsa-miR-664a-5p, hsa-miR-4659a-3p, hsa-miR-662, hsa-miR-4444, hsa-miR-30e-3p, hsa-miR-4783-3p, hsa-miR-1290, hsa-miR-551b-5p, hsa-miR-193b-3p, hsa-miR-4695-5p, hsa-miR-202-5p
